Curated Gene Ontology annotations of one organism
Evidence codes: ISS sequence or structural similarity

symbiont-mediated activation of host autophagy (biological process, GO:0039520)
- P27909 (Genome polyprotein): involved in, ISS

extracellular region (cellular component, GO:0005576)
- P27909: located in, ISS

host cell endoplasmic reticulum membrane (cellular component, GO:0044167)
- P27909: located in, ISS

host cell mitochondrion (cellular component, GO:0033650)
- P27909: located in, ISS

host cell nucleus (cellular component, GO:0042025)
- P27909: located in, ISS

virion membrane (cellular component, GO:0055036)
- P27909: located in, ISS

Organism: Dengue virus 1 Brazil/97-11/1997
